GO term: chromatin
Species: Candida dubliniensis CD36
Database: Gene Ontology annotations
Description: The ordered and organized complex of DNA, protein, and sometimes RNA, that forms the chromosome.
Identifier: GO:0000785
Parent terms: is a cellular anatomical structure; part of chromosome
Child terms with annotated genes: histone acetyltransferase complex (5); nucleosome (11); euchromatin (4); heterochromatin (27); nucleolar chromatin (2); HULC complex (2); CENP-A containing chromatin (3); Rpd3L-Expanded complex (3); SWI/SNF superfamily-type complex (5)
Aspect: cellular component
Evidence codes: IEA electronic annotation

Genes annotated directly: located in, IEA (86):
- BRN1 (condensin subunit)
- CAP1 (DNA-binding transcription factor)
- CD36_04970 (DNA-directed RNA polymerase III subunit)
- CD36_06220 (chromatin-binding protein)
- CD36_06280 (TFIIH complex serine/threonine-protein kinase subunit)
- CD36_08050 (serine/threonine protein kinase)
- CD36_09260 (uncharacterized protein)
- CD36_10240 (transcription factor TFIIIC subunit)
- CD36_10400 (cleavage polyadenylation factor subunit)
- CD36_11570 (exosome catalytic subunit)
- CD36_16910 (RNA polymerase specificity factor)
- CD36_16930 (cleavage polyadenylation factor subunit)
- CD36_22530 (protein kinase activating protein)
- CD36_23110 (proteasome regulatory particle lid subunit)
- CD36_24600 (origin recognition complex subunit 2)
- CD36_30090 (chromatin-remodeling ATPase)
- CD36_30900 (DNA-directed RNA polymerase III core subunit)
- CD36_32490 (origin recognition complex subunit 5)
- CD36_32900 (uncharacterized protein)
- CD36_41980 (exosome non-catalytic core subunit)
- CD36_43480 (exosome non-catalytic core subunit)
- CD36_45240 (DNA-directed RNA polymerase II core subunit)
- CD36_46530 (DNA-directed RNA polymerase III core subunit)
- CD36_52660 (SAGA complex subunit)
- CD36_54950 (DNA primase subunit)
- CD36_62050 (uncharacterized protein)
- CD36_70460 (uncharacterized protein)
- CD36_71070 (DNA-directed RNA polymerase III subunit)
- CD36_72670 (uncharacterized protein)
- CD36_82230 (cyclin-dependent serine/threonine protein kinase)
- CD36_86080 (uncharacterized protein)
- CDC28 (cyclin-dependent serine/threonine-protein kinase)
- CDC45 (DNA replication initiation factor)
- CDC47 (DNA replication licensing factor MCM7)
- CDC48 (AAA family ATPase)
- CDC54 (MCM DNA helicase complex subunit)
- CDC6 (AAA family ATPase)
- CKA1 (casein kinase 2 catalytic subunit)
- CLB2 (B-type cyclin)
- CLB4 (B-type cyclin)
- CTF18 (Ctf18p)
- DDC1 (Ddc1p)
- DPB2 (DNA polymerase epsilon noncatalytic subunit)
- GCN5 (histone acetyltransferase)
- GLC7 (type 1 serine/threonine-protein phosphatase catalytic subunit)
- HAT1 (histone acetyltransferase catalytic subunit)
- HDA1 (histone deacetylase)
- HOG1 (mitogen-activated protein kinase)
- HST1 (histone deacetylase)
- HST2 (histone deacetylase)
- HST3 (NAD-dependent histone deacetylase)
- LIG4 (DNA ligase (ATP))
- MAD2 (spindle checkpoint protein)
- MCD1 (kleisin alpha)
- MCM2 (MCM DNA helicase complex subunit)
- MCM3 (MCM DNA helicase complex subunit)
- MCM6 (MCM DNA helicase complex subunit)
- MEC1 (protein kinase)
- ORC1 (origin recognition complex subunit 1)
- ORC3 (origin recognition complex subunit 3)
- PIF1 (DNA helicase)
- POL1 (DNA-directed DNA polymerase alpha catalytic subunit)
- POL30 (proliferating cell nuclear antigen)
- PR26 (proteasome regulatory particle base subunit)
- PSF2 (DNA replication protein)
- PSF3 (DNA replication protein)
- RFA1 (replication factor A subunit protein)
- RFX1 (Rfx1p)
- RPD31 (histone deacetylase)
- RPO21 (DNA-directed RNA polymerase II subunit RPB1)
- RPT2 (proteasome regulatory particle base subunit)
- RRP6 (exosome component 3'-5' exonuclease)
- SEN1 (putative DNA/RNA helicase)
- SIT4 (type 2A-related serine/threonine-protein phosphatase)
- SKN7 (kinase-regulated stress-responsive transcription factor)
- SMC2 (condensin subunit)
- SMC4 (condensin subunit)
- SPT7 (SAGA histone acetyltransferase complex subunit)
- SSU72 (RNA polymerase II subunit A C-terminal domain phosphatase)
- SWI6 (transcriptional regulator)
- TBF1 (Tbf1p)
- TOP2 (DNA topoisomerase 2)
- TOR1 (phosphatidylinositol kinase-related protein kinase)
- TUP1 (chromatin-silencing transcriptional regulator)
- YBL053 (Ybl053p)
- ZCF19 (Zcf19p)

Further genes annotated to more specific terms (42):
- APC1 (anaphase promoting complex subunit 1)
- ARP4 (Arp4p)
- BRE1 (E3 ubiquitin-protein ligase)
- CAS1 (ATP-dependent DNA helicase)
- CD36_01460 (DNA-directed RNA polymerase II subunit RPB2)
- CD36_02740 (uncharacterized protein)
- CD36_03940 (uncharacterized protein)
- CD36_05420 (uncharacterized protein)
- CD36_05450 (uncharacterized protein)
- CD36_06330 (putative WD-repeat protein)
- CD36_13210 (uncharacterized protein)
- CD36_29220 (uncharacterized protein)
- CD36_34150 (E2 SUMO-conjugating protein)
- CD36_43600 (uncharacterized protein)
- CD36_44890 (uncharacterized protein)
- CD36_45000 (anaphase promoting complex subunit)
- CD36_46680 (cohesin-loading factor complex subunit)
- CD36_63730 (uncharacterized protein)
- CD36_83080 (uncharacterized protein)
- CD36_86790 (uncharacterized protein)
- CSE4 (centromeric DNA-binding histone H3-like protein)
- EAF6 (Eaf6p)
- EAF7 (Eaf7p)
- ESA1 (NuA4 histone acetyltransferase complex catalytic subunit)
- ESC4 (Esc4p)
- HHF1 (histone)
- HHF22 (histone)
- HHO1 (histone)
- HHT1 (Hht1p)
- HHT2 (histone)
- HHT21 (Hht21p)
- HOS2 (histone deacetylase)
- HTA1 (Hta1p)
- HTA2 (histone H2A)
- HTA3 (histone H2AZ)
- PDS5 (Pds5p)
- PST3 (flavodoxin-like fold family protein)
- RAD6 (E2 ubiquitin-conjugating protein)
- SIN3 (transcriptional regulator)
- SPT6 (chromatin-remodeling histone chaperone)
- SSN3 (cyclin-dependent serine/threonine protein kinase)
- YCS4 (condensin subunit)
